Structure: ABplaapppp
Species: Caenorhabditis elegans
Database: WormBase anatomy annotations
Description: Embryonic cell of pedigree ABplaapppp, precursor of embryonic large hypodermal syncytium.
Identifier: WBbt:0006477
Synonyms: hyp7
Parent terms: is a embryonic cell; is a hyp7 precursor cell

Genes expressed here (7):
- hcp-3 (Histone H3-like centromeric protein hcp-3): uncertain, WBPaper00005281
- ten-1 (EGF-like domain-containing protein;Teneurin-1;Tox-GHH domain-containing protein): WBPaper00025239
- nhr-2 (Nuclear hormone receptor family member nhr-2): uncertain, WBPaper00002779
- ina-1 (Integrin alpha ina-1): WBPaper00036041
- elt-6 (Transcription factor elt-6): WBPaper00040986; WBPaper00004833
- egl-18 (Putative transcription factor egl-18): WBPaper00004833
- lin-14 (Protein lin-14): WBPaper00001137; WBPaper00001468

Genes expressed here: WBPaper00040986 (15):
ama-1, C25D7.10, cdc-5L, ceh-41, ceh-43, die-1, dsl-1, lin-26, myrf-2, nhr-171, nhr-23, nhr-49, rbm-26, unc-130, zip-8

Genes expressed here: enriched, WBPaper00061340 (300):
aagr-4, aass-1, acbp-3, acdh-11, acdh-12, acn-1, aco-1, acox-1.1, acox-1.2, acs-5, acsd-1, aldo-2, alh-10, asns-2, B0205.4, B0361.9, B0365.9, B0393.5, best-14, best-8, bus-18, bus-6, C01H6.8, C05C8.7, C06C3.4,
C07A4.2, C09F9.2, C17C3.1, C26B9.3, C26F1.1, C29E4.15, C31C9.7, C39B10.7, C44C1.1, C47E12.13, C48E7.1, C55A6.6, cal-5, cbl-1, ced-1, ceeh-1, cest-24, cest-33, cht-1, chw-1, cki-2, clec-1, clec-196, clec-78, col-121,
col-158, col-76, cpg-20, cpg-24, cpg-8, cpn-2, cpt-4, ctg-1, ctl-2, ctsa-3.2, cuti-1, cutl-2, cyn-6, cyp-13A10, cyp-13B1, cyp-13B2, cyp-29A2, cyp-34A1, cysl-2, D1005.2, D1014.2, daf-22, dao-3, dbd-2, dct-6,
dhhc-4, dhs-21, dhs-27, dhs-28, dhs-4, dnj-20, dpy-10, dpy-11, dpy-14, dpy-17, dpy-2, dpy-3, dpy-7, drd-1, dsl-3, dsl-6, E04F6.6, ech-8, elt-3, erp-44.2, F11E6.9, F15B9.8, F17C8.9, F26E4.3, F27D9.7,
F31C3.6, F32H2.6, F37C4.4, F38B7.2, F40A3.2, F40H3.3, F41C3.2, F44E2.4, F46E10.2, F46F11.7, F46G11.6, F46H5.7, F48D6.4, F48F7.3, F53B3.5, F53F1.2, F55C9.3, F55C9.5, F57B9.1, F58B6.1, F58H10.1, fasn-1, faxc-1, fbn-1, fbxa-46,
fig-1, fkb-3, fkb-7, fln-2, glam-3, gly-6, gmap-1, gpdh-1, gpdh-2, grsp-3, gst-12, gst-20, gst-42, gtnt-2, gtnt-29, gtnt-51, H40L08.2, H41C03.1, hacl-1, hadb-1, ham-2, hch-1, hgo-1, him-8, hsp-25,
hum-4, hxk-1, idh-1, idpp-16, ifa-3, ifb-1, igdb-3, ins-33, ins-34, inx-12, inx-13, inx-5, K02E10.4, K03B8.8, K07B1.4, K08H2.7, K09G1.1, K10D3.6, K11H12.7, kynu-1, lact-5, lact-8, lam-3, let-4, let-653,
let-805, lfe-2, lips-10, lpr-7, lrp-1, M03A1.8, mab-21, maoc-1, mca-2, mcu-1, mecr-2, mfsc-1, mlt-11, mlt-8, mup-4, nab-1, nac-1, nhr-145, nhr-152, nhr-163, nhr-22, nhr-221, nhr-263, nhr-34, nhr-62,
nhr-94, nhr-97, nhx-1, nhx-3, nlp-31, nnt-1, noah-1, noah-2, npr-42, nsy-4, pah-1, pals-1, pax-3, pcbd-1, pdi-2, pgm-2, phlp-2, pmp-2, pmpl-1, pmt-2, pod-2, prx-12, prx-13, prx-14, prx-2,
prx-3, prx-5, prx-6, ptr-1, ptr-23, ptr-25, qdpr-1, R05D3.9, R05H11.2, R12C12.5, R148.5, ras-2, ret-1, rml-3, rml-4, rml-5, sdz-8, sma-1, spin-1, sqt-3, sra-34, srlf-31, sru-20, str-31, sym-1,
T01D1.8, T05E12.8, T09F5.1, T14B4.5, T19B10.5, T19C4.1, T20B3.1, T24C12.3, T25B9.1, T28C6.8, tag-10, tag-273, tbx-11, tdo-2, tep-1, ttr-20, txdc-12.1, txdc-12.2, ugt-25, ugt-58, ugt-60, unc-52, vab-19, vab-3, VC5.2,
ven-1, vgln-1, W04H10.6, W09D6.5, wrt-10, Y102A11A.5, Y106G6D.8, Y110A2AL.4, Y23H5B.8, Y38H8A.1, Y41D4B.6, Y41G9A.10, Y41G9A.5, Y45F10A.7, Y45F10B.59, Y51H4A.24, Y54E5A.8, Y55B1BL.1, Y57G11C.31, Y58A7A.2, Y73C8B.3, zig-3, zip-12, ZK402.3, ZK669.2
